Organism: Homo sapiens
Source: Harmonizome dataset COMPARTMENTS Text-mining Protein Localization Evidence Scores
Set type: cellular component
Association: protein-cellular component associations from automated text-mining of biomedical literature
Measurement: association by text-mining

Genes (38):
UIMC1 BABAM1 BRCA1 BABAM2 BARD1 MAGED2 ABRAXAS2 ELK1 KCNH6 TEN1 RNF8 E2F5 RNF168 E2F3 UBE2N MDC1 E2F4 ANGPT1 SUMO3 SUMO2 CDK6 ETS1 GSTM2 RAD50 H2AJ
H2AC7 H2AC14 H2AC17 H2AC12 H2AC11 MACROH2A2 H2AC8 H2AC4 H2AZ2 H2AB1 H2AB2 MACROH2A1 BRCA2

Gene list: brca1-a complex
A protein complex that contains the BRCA1-BARD1 heterodimer, RAP80/UIMC1, BRCC3/BRCC36, BRE/BRCC45, FAM175A/CCDC98/Abraxas and MERIT40/NBA1, and specifically recognizes and binds K63-linked polyubiquitin chains present on histone H2A and H2AX at DNA damage sites. (Gene Ontology, GO_0070531)
